Organism: Danio rerio
Source: Gene Ontology annotations
Aspect: biological process
Evidence codes: IMP mutant phenotype

Genes annotated directly (1):
- irx4a (iroquois homeobox 4a): acts upstream of or within, IMP PMID:19111617

GO term: posterior lateral line neuromast mantle cell differentiation
The process in which a relatively unspecialized cell acquires specialized features of a posterior lateral line neuromast mantle cell. (N.B. This may be development of neuromast mantle cell type or a set of cells of neuromast mantle cell type. This will involve the change of a cell or set of cells from one cell identity to another). Mantle cells are non-sensory cells that surround the sensory strip, separating the neuromast from the epidermis. Mantle cells secrete the cupula in which the ciliary bundles of all of the hair cells are embedded.
Identifier: GO:0048924
Parent terms: is a neuromast mantle cell differentiation; part of posterior lateral line neuromast development
